# PMC10960969__F8

Organism: Homo sapiens
Source: Harmonizome dataset PFOCR Pathway Figure Associations 2024
Set type: pathway
Association: protein-pathway associations extracted from figures in published literature
Measurement: association by literature curation

Metabolic pathway of methanotrophs (Pathway Figure Optical Character Recognition, )

Genes (13):
ACE CS CYC1 DLST EDA EMP1 G6PD GAPDH GPI IDE IDH1 OGDH PGLS

Study: PMC10960969
Link: https://pfocr.wikipathways.org/figures/PMC10960969__F8.html
